GO term: nucleotide metabolic process
Species: Xenopus laevis
Database: Gene Ontology annotations
Description: The chemical reactions and pathways involving a nucleotide, a nucleoside that is esterified with (ortho)phosphate or an oligophosphate at any hydroxyl group on the glycose moiety; may be mono-, di- or triphosphate; this definition includes cyclic nucleotides (nucleoside cyclic phosphates).
Identifier: GO:0009117
Synonyms: nucleotide metabolism
Parent terms: is a nucleoside phosphate metabolic process
Child terms with annotated genes: purine nucleotide metabolic process (176); pyrimidine nucleotide metabolic process (37); nucleotide biosynthetic process (130); nucleotide catabolic process (58); cyclic nucleotide metabolic process (25); ribonucleotide metabolic process (156); 2'-deoxyribonucleotide metabolic process (15); nicotinamide nucleotide metabolic process (69); flavin adenine dinucleotide metabolic process (1)
Aspect: biological process
Evidence codes: IEA electronic annotation

Genes annotated directly (3):
- gmpr.L (guanosine monophosphate reductase L homeolog): acts upstream of or within, IEA
- gmpr2.S (guanosine monophosphate reductase 2 S homeolog): acts upstream of or within, IEA
- tk2.S (thymidine kinase 2, mitochondrial S homeolog): acts upstream of or within, IEA

Further genes annotated to more specific terms (219):
atp6v1b1.L, pde4b.L, impdh2.L, nadk.L, mthfd1.L, rfk.L, atp5pb.S, adss1.S, ampd1.S, pfkm.L, pklr.S, slc25a13.S, slc25a13.L, prps2.S, adcy3.L, atp6v1b2.L, papss2.S, adcy5.S, atp5mc2.L, npr2.L, pgd.L, aldh1l1.L, g6pd.L, nme6.L, dut.L,
atp5f1b.L, pde8a.S, prpsap1.S, gmps.L, gnai3.S, adsl.L, rfk.S, parp1.L, uck2.S, hk1.L, ak3.S, nampt.S, atp6v1a.S, dhodh.L, nmnat1.L, aspdh.S, adss1.L, pkm.L, nt5c2.L, ak1.S, gart.L, nme7.S, pgam2.L, pgls.L, hk3.L,
npr1.S, ctps1.L, atp5mc2.S, shpk.L, cda.S, tpi1.S, noct.L, pgk1.S, paics.2.L, nme7.L, pde8a.L, adcy8.L, papss1.L, itpa.L, uck2.L, atp5f1a.S, pkm.S, pgam1.S, upp2.L, ak1.L, tyms.L, ak4.S, nampt.L, nadk2.S, pde4a.S,
ak2.S, ppat.S, atp6v1a.L, rpe.S, atp5mc3.S, nme4.S, ctps1.S, atic.S, bpgm.L, afmid.L, prps2.L, gapdh.S, adcy8.S, qprt.L, naprt.S, adcy9.L, h6pd.L, cmpk2.L, gucy2d.S, haao.L, gucy2c.L, cmpk1.L, eno1.L, guk1.S, ak3.L,
cnp.S, nadsyn1.L, rpia.L, tpi1.L, aldob.S, gtpbp1.S, atp5f1b.S, prpsap1.L, aldoc.L, nme2.L, paics.L, atp5mc3.L, pfkp.S, fignl1.L, nme6.S, pgam2.S, atp5pf.S, pklr.L, adcy7.L, impdh2.S, prps1.L, atic.L, adcy6.S, atp6v1al.L, aldoa.L,
atp5pd.S, gpi.S, atp5po.L, atp5pb.L, cad.L, impdh1.L, hkdc1.L, upp1.L, h6pd.S, ampd1.L, cnp.L, flad1.L, adk.S, pgls.S, nme4.L, shpk.S, paics.S, naxd.S, pgam1.L, gmps.S, cmpk1.S, gucy1a2.S, nme3.L, adcy4.L, ran.L,
gucy1b1.S, gpi.L, eno4.L, rrm1.L, atp5f1d.S, nudt16.L, npr1.L, ak2.L, pde4c.S, eno3.L, pgk1.L, upp2.S, pfkm.S, hkdc1.S, eno1.S, nme9.L, aldob.L, slc25a12.L, atp5f1c.S, aprt.L, uckl1.L, gapdh.L, dctpp1.L, pde4b.S, nt5dc4.L,
hprt1.S, cmpk2.S, atp5po.S, adcy1.L, umps.L, ak4.L, atp6v1b2.S, nt5e.S, atp5f1c.L, guk1.L, aldoa.S, rbks.L, adss2.L, ampd3.S, itpa.S, atp5mg.L, ctps2.L, dut.S, dtymk.S, foxk2.L, hprt1.L, atp5f1a.L, adcy6.L, nt5e.L, nme3.S,
hk3.S, pfas.S, naxd.L, atp5pf.L, kynu.L, taldo1.L, uck1.S, gck.L, atp5f1d.L, ppat.L, pfkp.L, cda.L, bpgm.S, uckl1b.S, nme2.S, samhd1.L, atp5pd.L, ampd2.S, nme5.L
